Prostaglandin E synthase (PTGES)
Therapeutic Target Database, clinical trial target

Gene: PTGES
Synonyms: p53-induced gene 12 protein; PIG12; PGES; PGE synthase; P53-induced apoptosis protein 12; Microsomal prostaglandin E synthase 1; Microsomal glutathione S-transferase 1-like 1; MPGES1; MPGES-1; MGST1L1; MGST1-L1
Class: Intramolecular oxidoreductase
EC number: EC 5.3.99.3
Function: Catalyzes the oxidoreduction of prostaglandin endoperoxide H2 (PGH2) to prostaglandin E2 (PGE2).

Drugs by highest clinical status
Phase 1: AAD-2004 (inhibitor)
Patented: Carboxylic acid derivative 1 (inhibitor); Phthalazinone derivative 1 (inhibitor); Benzamide derivative 18 (inhibitor); Betais-sulfonylamino derivative 1 (inhibitor); Benzimidazole derivative 13 (inhibitor); Benzamide derivative 16 (inhibitor); Imidazopyridine derivative 5 (inhibitor); Imidazopyridine derivative 6 (inhibitor); PMID28627961-Compound-22 (inhibitor); Imidazole benzamide derivative 1 (inhibitor); Benzamide derivative 15 (inhibitor); Benzimidazole derivative 15 (inhibitor); PMID28627961-Compound-32 (inhibitor); Benzimidazole derivative 14 (inhibitor); PMID28627961-Compound-33 (inhibitor); Benzimidazole derivative 16 (inhibitor); PMID28627961-Compound-31 (inhibitor); Benzimidazole derivative 11 (inhibitor); PMID28627961-Compound-41 (inhibitor); Alpha-substituted pirinixic acid and pirinixic acid ester derivative 1 (inhibitor); Boswellia acid derivative 1 (inhibitor); PMID28627961-Compound-30 (inhibitor); Benzimidazole derivative 17 (inhibitor); Polycyclic compound 1 (inhibitor); Imidazopyridine derivative 7 (inhibitor); Piperidine carboxamide derivative 1 (inhibitor); PMID28627961-Compound-44 (inhibitor); Pyrimidine derivative 2 (inhibitor); Methyl-piperidine compound 1 (inhibitor); Benzamide derivative 14 (inhibitor); Benzimidazole derivative 12 (inhibitor)
Terminated: L-655240 (inhibitor)
